Transcription factor: ZNF354A (zinc finger protein 354A)
Species: Homo sapiens
Database: ChEA3 tissue library, retina
Content: genes co-expressed with the factor in samples of this tissue

Co-expressed genes (300):
RNF214, ZNF251, TIPRL, ANKRD49, CCDC112, ZBTB26, RAD17, ZFP69, FNBP4, SIRT1, RFXAP, VCPKMT, PRPF39, NOL8, NCBP2, ZBTB39, CCT6A2P, SET, SUPT20H, ZC3H11A, SRSF10, TRIT1, YAE1, DCAF12, WDR26,
PIGF, TCERG1, ZNF202, BTF3L4, CDKN2AIP, PRPF38B, IL18BP, AGAP6, UBE2D1, CCDC82, SHLD3, CYP2R1, DCP1A, DCTN4, ZSCAN9, AC024937.6, NEK3, CCT6A3P, BUD13, U2SURP, TSTD2, TRA2A, RBBP4, SLC25A36, TCAF1,
KPNA1, COG3, CDC23, NUFIP1, LDLRAD3, PRKAB2, WDR75, RP4-665N4.4, MTF2, FBXO11, HNRNPK, EFCAB7, PGBD1, SETD5, SINHCAF, NR2C1, PPWD1, C1orf52, RP9, CNOT6, CCNT2, HNRNPC, RP11-1305N21.3, ZNF664, CELF1,
SIKE1, UBTD2, MASP2, C9orf72, PMS1, GTF3C4, PELI1, SMARCA5, BCLAF1, HDAC2, MFN1, SVBP, RP4-635E18.9, AADAT, ATG12, NSUN6, TRMT13, AHSA2P, ING3, RP11-848G14.2, RBM8A, CETN3, TMEM218, CCNJ, KLHL23,
USPL1, TIAL1, BICD1, FBXW2, RSRC2, CCNL1, TAF11, AGAP9, NDUFAF7, PPP4R3A, ABITRAM, RP11-496H1.1, CCDC174, MAP3K7, TAF1A, YEATS2, UBXN7, PRPF40A, WDR48, RBPJ, SRSF11, FBXO42, EZH2, RP11-168A11.4, PDS5A,
WTAP, CEPT1, TFAMP1, RP11-488L18.4, SMC3, ZNF655, NSD3, SF3B1, PPP1R21, MEAF6, CEP57, UBE2D3, NAA16, MAGOH, CDADC1, IQCB1, SEPTIN14P19, DMTF1, CHD1, CFAP276, RBM6, FNBP1L, FAM76B, ARL5B, SMARCAD1,
ELOCP19, ANAPC4, ZNF140, RCOR3, PAPOLA, SNAPC3, MRPS31, WDR27, ZNF22, GPHRB, USP48, PPIEL, KHDRBS1, INTS8, THUMPD2, RP4-777O23.3, NT5C3A, MED23, TARDBP, STRADB, LYSMD1, PKN2, UNC5CL, NREP, ZSCAN16,
RP11-141C7.3, SRSF3, RPAP3, ZRANB2, MED4, EIF4A2, DDX46, EIF3EP1, TFAM, RBAK, HNRNPR, METAP1D, ZKSCAN8P1, SASS6, HNRNPA1L2, POLR2B, MBD4, LRRC40, SUDS3, IFT80, DHX15, PANK3, ZNF184, SFPQ, DDX39B,
RAD21, BEND7, SREK1, H3-3A, MYSM1, RPL7, ENAH, WDR19, EED, CLXN, SNRPFP2, PNISR, ZNG1B, RCBTB1, CCDC34, UBXN2B, ZBTB5, KLF11, GSK3B, C2orf68, CCDC14, PBRM1, ZNF84, CD207, ZFP69B,
POLB, MRPS31P4, ZFP37, FAM117B, HNRNPDL, MLLT10, BRD2, AC011290.5, CCL27, DHX9, PRP4K, AP1AR, HSF2, PPIL4, EMSY, SUMO1, ZBTB1, AGAP5, SCYL2, FUBP1, FAM13B, AC087350.1, TDG, HNRNPH1, CDH12P2,
UBE2J1, FOXG1, SMN2, ZNF721, TRIM24, CAPRIN1, TRAPPC13P1, ODR4, HNRNPH3, PSIP1, ANKRD50, MTERF3, LZIC, TRA2B, SPATA46, TMEM169, MARCHF6, C10orf88, CGGBP1, PHOSPHO2, CCDC93, CCNI, CEP85L, ZNF589, CWC22,
ZNF488, SPAST, DNAJC8P1, DDHD2, TNKS, SYNCRIP, CWC27, DYNC1I2, HLTF, VXN, RPL31P52, MTERF2, GS1-304P7.2, FOXJ3, AC069282.6, ZNF189, E2F6, PHF20L1, TRIM45, PCGF3, TRIM44, AASDHPPT, TTC14, CRACD, SRSF12
